# BIOCARTA_SLRP_PATHWAY

Organism: Homo sapiens
Source: MSigDB C2, Enrichment Map gene sets

Genes (3):
KERA, EPYC, DCN
